# BAD-BCL-2 complex

Organism: Homo sapiens
Source: Gene Ontology annotations
Aspect: cellular component
Evidence codes: IBA biological aspect of ancestor; IPI physical interaction

A heterodimeric protein complex consisting of BAD and BCL-2, members of the Bcl-2 family of anti- and proapoptotic regulators.

Genes annotated directly (2):
- BAD (BCL2 associated agonist of cell death): part of, IPI PMID:9463381; IBA
- BCL2 (BCL2 apoptosis regulator): part of, IPI PMID:9463381

Identifier: GO:0097138
Parent terms: is a Bcl-2 family protein complex
